macromolecule modification
Homo sapiens, Harmonizome dataset GO Biological Process Annotations 2025

The covalent alteration of one or more monomeric units in a polypeptide, polynucleotide, polysaccharide, or other biological macromolecule, resulting in a change in its properties. (Gene Ontology, GO_0043412)

Link: http://amigo.geneontology.org/amigo/term/GO:0043412
Set type: biological process
Association: gene-biological process associations from curated gene annotations
Measurement: association by literature curation

Genes (85):
ABL1, ABL2, ADPRH, AKT2, B4GALT7, C20orf173, CDC34, CDK5RAP1, CDKL3, CHRM3, CPE, CSNK1G3, DUSP12, ERO1A, FBXL2, FBXO11, FBXO2, FBXO22, FBXW2, FUT3, GGCX, GNMT, ICMT, LCMT1, LIPT1,
LOX, LOXL2, MAGI1, MAN2B1, MANBA, MCRS1, MMP15, MSRA, NAGPA, NEDD8, NTAQ1, PADI4, PARN, PARP1, PARP4, PHEX, PHKA2, PIGH, PLAT, PLOD2, PPP4R2, PRKDC, PRMT6, QPCT, RABGGTA,
RABGGTB, RIPK3, RPN2, SEPHS1, SERP1, SLC25A26, SLC35A1, ST3GAL1, ST3GAL2, ST3GAL4, ST6GAL1, ST6GAL2, ST8SIA2, ST8SIA3, ST8SIA4, STK38, TGM1, TGM3, TGM5, UBA3, UBA52, UBA7, UBE2D2, UBE2D3, UBE2I,
UBE2L3, UBE2L6, UBE2M, UBE2S, UBL4A, UBL5, USP25, USP6, WWP2, YES1
